iModulon: UC-K12-1 iModulon
Species: Escherichia coli K-12 MG1655
Database: iModulonDB, dataset modulome
Function: Unknown
Category: Unknown
Method: independent component analysis of an RNA expression compendium
Expression variance explained: 0.20%

Member genes:
- ykfB (b0250): CP4-6 prophage; protein YkfB
- modA (b0763): molybdate ABC transporter periplasmic binding protein [Inorganic ion transport and metabolism]
- flxA (b1566): Qin prophage; protein FlxA
- ves (b1742): HutD family protein Ves [Function unknown]
- ynjH (b1760): DUF1496 domain-containing protein YnjH [Function unknown]
- yhjG (b3524): AsmA family protein YhjG [Cell wall/membrane/envelope biogenesis]
- uhpT (b3666): hexose-6-phosphate:phosphate antiporter [Inorganic ion transport and metabolism]
- crfC (b4109): clamp-binding sister replication fork colocalization protein [Function unknown]
- yjcZ (b4110): uncharacterized protein YjcZ [Function unknown]
- argI (b4254): ornithine carbamoyltransferase ArgI [Amino acid transport and metabolism]
